# blood vessel morphogenesis

Organism: Homo sapiens
Source: Gene Ontology annotations
Aspect: biological process
Evidence codes: IBA biological aspect of ancestor; IDA direct assay; IEA electronic annotation; IMP mutant phenotype; ISS sequence or structural similarity; TAS traceable author statement

The process in which the anatomical structures of blood vessels are generated and organized. The blood vessel is the vasculature carrying blood.

Genes annotated directly (8):
- ID1 (inhibitor of DNA binding 1): involved in, TAS PMID:14522471
- RASA1 (RAS p21 protein activator 1): involved in, IMP PMID:23687085
- GDF2 (growth differentiation factor 2): involved in, IDA PMID:20406889
- SLC1A1 (solute carrier family 1 member 1): acts upstream of or within, ISS (part of cellular response to oxidative stress)
- EFNB2 (ephrin B2): involved in, IBA; IEA
- COL4A1 (collagen type IV alpha 1 chain): involved in, IMP (occurs in brain) PMID:20818663
- FLT1 (fms related receptor tyrosine kinase 1): involved in, ISS
- TBX1 (T-box transcription factor 1): involved in, ISS

Genes annotated directly: involved in, IEA (4):
AIMP1, FOXN1, TGFBR2, THBS1

Genes annotated directly: involved in, ISS; IEA (5):
CYP1B1, FLT4, LOX, SERPINF2, SYK

Further genes annotated to more specific terms (257):
MIR143, SRF, TGFB1, LRP5, AMOTL1, MEIS3, AAMP, PKNOX1, TMEM215, MMP14, SERPINE1, CEACAM1, VEGFD, CUL7, CD34, NAXE, HES1, ATP5F1B, E2F7, S1PR1, ADAM8, RSPO3, MEIS3P1, MED1, PGF,
NDNF, EPHB1, LDLR, PDGFRB, AGGF1, FOXF1, MEIS3P2, SMAD7, S100A7, RNF213, FGF2, TEK, MYLK, CRIPTO, SCG2, HEY1, CHRD, ANGPTL3, TBX20, EPHB4, LRP2, HOXA7, FGFR2, ACTG1, ANXA2,
NOX5, EGR3, NUCLEOLIN, LEP, SHH, SRPK2, FOXH1, E2F8, EFEMP2, TBX5, BMPR1A, PTK2, EPHB3, TBX2, ITGA5, CFC1, CRIPTO3, ADGRG1, HOXB3, APLNR, CCL2, EPHA2, PRCP, NRCAM, MIR16-1,
ITGAV, GAB1, GJA5, CCN3, TBX4, JAG1, MIR145, NKX2-5, APELA, TNNI3, ADM, RAMP2, SEMA5A, PDGFA, EDN2, CFC1B, HEY2, SOX4, BMP4, PANK2, GPLD1, SPTBN4, HOXA3, EDNRA, EHD4,
SFRP2, HOXB13, COL18A1, ITGB1, CALCRL, SOX18, SLC31A1, NR4A1, HPGD, TFAP2B, WT1, NOG, NOTCH4, DLL1, LOXL2, ROBO4, CDH5, CCM2, RECK, ADIPOR2, NPR2, SIRT1, WNT7B, HAS2, ESM1,
RASIP1, NF1, MMRN2, EPGN, RAMP1, ANG, RBPJ, YWHAZ, EPHB2, FZD4, HOXA1, EGFL8, PARVA, ENPEP, PKD2, OTULIN, PROK2, HPSE, ACKR3, GLMN, TMEM201, CD93, CASP8, NOTCH2, RORA,
SOX17, ITGB1BP1, LEPR, STRA6, ADAMTS9, NRP1, VEGFA, ADGRA2, ANGPT4, LRP1, KDR, VEGFB, ACVRL1, ERAP1, ENG, ITGB8, BLOC1S6, FGF10, MICALL1, APOD, MMP2, CXCL8, ADM2, RTN4, PXDN,
PTK2B, JMJD6, C1GALT1, TIE1, EPAS1, NOTCH3, TGFBR3, GPR15, IGFBP7, YJEFN3, EGFL7, NRP2, MEIS1, XBP1, MYH9, GNAI2, NRARP, NOTCH1, TGFBI, CCBE1, ATP5IF1, PACSIN2, SPRED1, BMPER, GREM1,
NOX1, NPPC, TGFB2, SEMA3E, PLXND1, ITGA2B, EGF, DAG1, TGFBR1, APOLD1, MCAM, MINAR2, MIR1-1, FBN1, HMOX1, FOLR1, CLEC14A, AKT1, PROX1, COL3A1, ITGB3, CAV1, VEGFC, EDN1, ADTRP,
PIK3R3, PDGFRA, MIA3, SLIT2, SAT1, ANGPT1, PAXIP1, VASH1, ROBO1, PDCL3, EIF2AK3, AMOTL2, JAM3, CDH13, THY1, HAND1, PTPRB, SLC12A6, PLXDC1, ANGPT2, IL18, TCF21, NRXN3, MIR15B, GATA2,
PRKX, DLL4, BCAM, CTNND1, AMOT, NRXN1, STAB2

Identifier: GO:0048514
Parent terms: is a tube morphogenesis; part of blood vessel development
Child terms with annotated genes: angiogenesis (210); vasculogenesis (46); artery morphogenesis (46); venous blood vessel morphogenesis (7); coronary vasculature morphogenesis (12); retinal blood vessel morphogenesis (4); glomerulus vasculature morphogenesis (6); blood vessel lumenization (2)
